Organism: Homo sapiens
Source: Gene Ontology annotations
Aspect: biological process
Evidence codes: IBA biological aspect of ancestor; IC inferred by curator; IDA direct assay; IEA electronic annotation; IMP mutant phenotype; ISS sequence or structural similarity; NAS non-traceable author statement; TAS traceable author statement

Genes annotated directly (64):
- ATP2B4 (ATPase plasma membrane Ca2+ transporting 4): involved in, IDA (occurs in cardiac muscle cell) PMID:19278978; IDA PMID:25798335; IC PMID:8530416; ISS; 1 more
- CDH5 (cadherin 5): involved in, IDA PMID:23159740
- HTR2C (5-hydroxytryptamine receptor 2C): involved in, IDA PMID:19057895
- ATP2A1 (ATPase sarcoplasmic/endoplasmic reticulum Ca2+ transporting 1): involved in, IBA; IEA
- CCL5 (C-C motif chemokine ligand 5): involved in, IDA PMID:10734056
- ATP2A3 (ATPase sarcoplasmic/endoplasmic reticulum Ca2+ transporting 3): involved in, IMP (occurs in platelet) PMID:18068335; IBA; IEA
- TPCN2 (two pore segment channel 2): involved in, IDA PMID:19387438
- PTH (parathyroid hormone): involved in, IEA; IBA
- ATP2C1 (ATPase secretory pathway Ca2+ transporting 1): involved in, IMP PMID:10615129; IDA PMID:12707275; IDA PMID:12810057; IBA; 1 more
- STIM2 (stromal interaction molecule 2): involved in, IMP PMID:18160041; IEA; IBA
- SLC24A3 (solute carrier family 24 member 3): acts upstream of or within, IDA PMID:26631410; ISS (part of bone mineralization) | involved in, IBA
- CCR1 (C-C motif chemokine receptor 1): involved in, IDA PMID:10734056
- CCL13 (C-C motif chemokine ligand 13): involved in, TAS PMID:9195948
- CCL14 (C-C motif chemokine ligand 14): involved in, TAS PMID:8551235
- CCL1 (C-C motif chemokine ligand 1): involved in, TAS PMID:9417093
- PKHD1 (PKHD1 ciliary IPT domain containing fibrocystin/polyductin): involved in, IMP PMID:17669261
- ELANE (elastase, neutrophil expressed): involved in, NAS PMID:15140022
- CXCL12 (C-X-C motif chemokine ligand 12): involved in, TAS PMID:10772939
- TPT1 (tumor protein, translationally-controlled 1): involved in, IC PMID:15958728
- DMPK (DM1 protein kinase): involved in, ISS; IBA
- TMEM203 (transmembrane protein 203): involved in, IDA PMID:25996873; IBA; IEA
- DRD4 (dopamine receptor D4): involved in, IDA PMID:7921596
- DRD5 (dopamine receptor D5): involved in, TAS PMID:9457173
- CCL3 (C-C motif chemokine ligand 3): involved in, IDA PMID:10072545; IDA PMID:10734056; IDA (occurs in osteoblast) PMID:21403648
- CCL19 (C-C motif chemokine ligand 19): involved in, TAS PMID:9153236
- RMDN3 (regulator of microtubule dynamics 3): involved in, IMP PMID:22131369
- DHRS7C (dehydrogenase/reductase 7C): involved in, ISS; IBA; IEA
- SLC8A1 (solute carrier family 8 member A1): acts upstream of or within, ISS (occurs in trigeminal ganglion; occurs in neuron) | involved in, IBA
- GCM2 (GCM transcription factor 2): involved in, IMP PMID:15728199
- CTRC (chymotrypsin C): acts upstream of or within, IDA PMID:8635596
- CCL8 (C-C motif chemokine ligand 8): involved in, IDA PMID:10734056
- CCL7 (C-C motif chemokine ligand 7): involved in, TAS PMID:10770925
- CASR (calcium sensing receptor): involved in, IDA PMID:17376781; IDA PMID:27434672; IDA PMID:32817431; IDA PMID:33603117; 7 more
- CCL15 (C-C motif chemokine ligand 15): involved in, TAS PMID:9346309
- CHRNA7 (cholinergic receptor nicotinic alpha 7 subunit): involved in, IMP PMID:16280133
- SLC10A7 (solute carrier family 10 member 7): involved in, IMP PMID:30082715
- SLC24A1 (solute carrier family 24 member 1): acts upstream of or within, IDA PMID:26631410 | involved in, IBA
- CALR (calreticulin): involved in, TAS PMID:11149926
- CSRP3 (cysteine and glycine rich protein 3): involved in, ISS (occurs in cardiac muscle cell)
- ATP1B1 (ATPase Na+/K+ transporting subunit beta 1): involved in, ISS (occurs in regular ventricular cardiac myocyte); IEA
- VAPB (VAMP associated protein B and C): involved in, IMP PMID:22131369
- ATP13A2 (ATPase cation transporting 13A2): involved in, IDA (occurs in cerebral cortex neuron) PMID:22186024; IBA
- EDNRA (endothelin receptor type A): involved in, IDA PMID:30990108; IEA
- CASQ2 (calsequestrin 2): involved in, IMP (occurs in sarcoplasmic reticulum; occurs in cardiac muscle cell) PMID:16908766
- CCL23 (C-C motif chemokine ligand 23): involved in, TAS PMID:9886417
- SLC24A4 (solute carrier family 24 member 4): acts upstream of or within, IDA PMID:26631410 | involved in, IBA
- CCL11 (C-C motif chemokine ligand 11): involved in, TAS PMID:10415069
- HTR2B (5-hydroxytryptamine receptor 2B): involved in, IDA PMID:19057895
- SLC8A3 (solute carrier family 8 member A3): acts upstream of or within, ISS; ISS (occurs in CA1 field of hippocampus) | involved in, ISS; IBA; IEA
- SLC8A2 (solute carrier family 8 member A2): acts upstream of or within, ISS; ISS (occurs in trigeminal ganglion; occurs in neuron); ISS (occurs in CA1 field of hippocampus; causally upstream of regulation of calcineurin-mediated signaling) | involved in, ISS; IBA; IEA
- ATP2A2 (ATPase sarcoplasmic/endoplasmic reticulum Ca2+ transporting 2): involved in, IDA PMID:10587333; IMP (occurs in platelet) PMID:18068335; IBA; IEA
- STC1 (stanniocalcin 1): involved in, IDA PMID:12663264; IDA PMID:8700837; IBA
- STOML2 (stomatin like 2): involved in, IMP PMID:19944461
- SLC24A2 (solute carrier family 24 member 2): acts upstream of or within, IDA PMID:26631410 | involved in, ISS (part of visual perception; part of photoresponse recovery); IBA
- DRD2 (dopamine receptor D2): involved in, IDA PMID:7921596
- DRD3 (dopamine receptor D3): involved in, IDA PMID:7911712
- TRPV4 (transient receptor potential cation channel subfamily V member 4): involved in, IDA PMID:12724311; IEA
- CHERP: acts upstream of or within, IDA PMID:10794731 | involved in, IBA
- HTR2A (5-hydroxytryptamine receptor 2A): involved in, IDA PMID:19057895
- CD40 (CD40 molecule): involved in, IMP (part of CD40 signaling pathway) PMID:21410936; IEA
- RYR2 (ryanodine receptor 2): involved in, IEA; ISS
- EDN1 (endothelin 1): involved in, IDA PMID:30990108; IBA; IEA
- CALCB (calcitonin related polypeptide beta): involved in, TAS PMID:2985435
- TRPA1 (transient receptor potential cation channel subfamily A member 1): involved in, IDA PMID:30990108; IEA

Genes annotated directly: involved in, IBA (12):
ATP13A1, ATP13A3, ATP13A4, ATP13A5, ATP2C2, EDN2, EDN3, PTH1R, SLC24A5, SLC8B1, STC2, STIM1

Genes annotated directly: involved in, ISS (6):
TRDN, TNNI3, RGN, CCR2, CAV1, ANK2

Genes annotated directly: involved in, IEA (7):
- ATP2B1 (ATPase plasma membrane Ca2+ transporting 1)
- CARTPT (CART prepropeptide)
- HERPUD1 (homocysteine inducible ER protein with ubiquitin like domain 1)
- NPPC (natriuretic peptide C)
- RYR1 (ryanodine receptor 1)
- RYR3 (ryanodine receptor 3)
- VPS54 (VPS54 subunit of GARP complex)

Genes annotated directly: involved in, ISS; IEA (5):
- PLN (phospholamban)
- NPTN (neuroplastin)
- SLC30A1 (solute carrier family 30 member 1)
- SPPL2C (signal peptide peptidase like 2C)
- CALB2 (calbindin 2)

Further genes annotated to more specific terms (83):
CAV2, SV2B, HCRTR1, ITPR1, SLC25A23, CDH23, CACNB2, SYNPO, P2RY1, DMTN, YWHAE, SELENOK, TRPC1, ADORA1, HRC, HCRTR2, WFS1, CLCC1, FATE1, BAX, LETM1, PDZD8, RAP1GDS1, SMDT1, FZD9,
ANXA6, SLC25A27, F2, ATP2B2, PSEN1, TGM2, P2RX1, ADCY8, TMCO1, THADA, GPER1, TMEM64, GRID2IP, CAV3, MAIP1, OSBPL2, TRPC3, KCNK16, MCUB, PACS2, TSPOAP1, KCTD17, TMEM178A, MCUR1, CAMK2D,
KCNH1, CALB1, CACNB4, C19orf12, BOK, ASPH, NPY, WNT5A, CCDC47, TRPC5, AFG3L2, PML, MYH7B, BAK1, TRPC7, CACNA1A, TRPC6, CACNA1D, MICU1, MICU2, TMEM165, CNR1, SLC35G1, CALCA, BNIP3,
CLN3, BCL2, MCU, CNGB1, MICU3, TRPC4, ATP2B3, TUNAR

GO term: intracellular calcium ion homeostasis
A homeostatic process involved in the maintenance of a steady state level of calcium ions within a cell.
Identifier: GO:0006874
Synonyms: cellular calcium ion homeostasis
Parent terms: is a intracellular monoatomic cation homeostasis; is a calcium ion homeostasis
Child terms with annotated genes: Golgi calcium ion homeostasis (2); endoplasmic reticulum calcium ion homeostasis (22); regulation of cytosolic calcium ion concentration (58); mitochondrial calcium ion homeostasis (22)
